# GO0019752 carboxylic acid metabolic process

Organism: Homo sapiens
Source: miEAA, miRWalk GO mature

microRNAs (17):
hsa-miR-23b-3p hsa-miR-769-5p hsa-miR-155-5p hsa-miR-744-5p hsa-miR-451a hsa-miR-124-3p hsa-miR-222-3p hsa-miR-7-5p hsa-miR-125b-5p hsa-miR-191-5p hsa-miR-320a-3p hsa-miR-193b-3p hsa-miR-142-3p hsa-miR-30b-5p hsa-miR-1226-3p hsa-miR-615-3p hsa-miR-421
